# Bronchitis

Organism: Homo sapiens
Source: Enrichr library Jensen DISEASES
Set type: genes associated with a disease
Resource: http://diseases.jensenlab.org/

Genes (31):
- SERPINB1 (serpin family B member 1)
- CD4 (CD4 molecule)
- MS4A2 (membrane spanning 4-domains A2)
- CXCL8 (C-X-C motif chemokine ligand 8)
- HSF4 (heat shock transcription factor 4)
- PDZD11 (PDZ domain containing 11)
- MPO (myeloperoxidase)
- CRACR2B (calcium release activated channel regulator 2B)
- ALB (albumin)
- ELANE (elastase, neutrophil expressed)
- TNF (tumor necrosis factor)
- SLPI (secretory leukocyte peptidase inhibitor)
- IL5 (interleukin 5)
- CD8A (CD8 subunit alpha)
- TAC1 (tachykinin precursor 1)
- HTRA3 (HtrA serine peptidase 3)
- CRP (C-reactive protein)
- MUC5AC (mucin 5AC, oligomeric mucus/gel-forming)
- SERPINA1 (serpin family A member 1)
- PNMA3 (PNMA family member 3)
- IL1B (interleukin 1 beta)
- P3H2 (prolyl 3-hydroxylase 2)
- CD79A (CD79a molecule)
- CD40LG (CD40 ligand)
- PDE4A (phosphodiesterase 4A)
- RHNO1 (RAD9-HUS1-RAD1 interacting nuclear orphan 1)
- CFTR (CF transmembrane conductance regulator)
- FLNC (filamin C)
- MUC5B (mucin 5B, oligomeric mucus/gel-forming)
- KSR1 (kinase suppressor of ras 1)
- IL6 (interleukin 6)
